GO term: immune effector process
Species: Sus scrofa
Database: Gene Ontology annotations
Description: Any process of the immune system that executes a component of an immune response. An effector immune process takes place after its activation.
Identifier: GO:0002252
Parent terms: is a immune system process
Child terms with annotated genes: cell activation involved in immune response (105); immune complex clearance (1); leukocyte mediated immunity (122); respiratory burst involved in defense response (1); complement activation (35); opsonization (2); leukocyte degranulation (17)
Aspect: biological process
Evidence codes: IEA electronic annotation

Genes annotated directly (3):
- ICAM1 (intercellular adhesion molecule 1): involved in, IEA
- MPO (myeloperoxidase): involved in, IEA
- TYROBP (transmembrane immune signaling adaptor TYROBP): involved in, IEA

Further genes annotated to more specific terms (221):
A0A0A0MY58, A0A286ZIM1, A0A286ZJL9, A0A286ZJZ7, A0A286ZLI7, A0A286ZSX6, A0A287A642, A0A287AP28, A0A287B6K9, A0A287BA94, A0A287BAB3, A0A287BLF6, A0A287BRE1, A0A4X1W6J7, A0A5G2QHB7, A0A5G2QXT5, A0A8W4F6L3, A0A8W4F7N5, A0A8W4F7R3, A0A8W4F807, A0A8W4F8U6, A0A8W4FA34, A0A8W4FC15, A0A8W4FC67, A0A8W4FDG3,
A0A8W4FEK6, A0A8W4FEL9, A0A8W4FGI9, A0A8W4FGK7, A0A8W4FHQ3, A0A8W4FI53, A0A8W4FJA1, A0A8W4FMG3, A0A8W4FMI6, A0A8W4FQ38, AIRE, APP, AZU1, BATF, C1QA, C1QC, C1R, C1S, C2, C3, C4A, C5, C6, C7, C8A,
C8B, C8G, C9, CCL3L1, CD19, CD2, CD226, CD244, CD40, CD46, CD70, CD74, CD81, CD8A, CDH17, CEBPG, CFB, CFD, CFH, CFI, CFP, CHGA, CLNK, CLU, COLEC10,
COLEC11, CORO1A, CRACR2A, CSF2RB, CTSC, CTSH, CX3CR1, DAO, DLL1, DNASE1, DNASE1L3, DOCK10, DYSF, ELANE, EMP2, ENPP3, ENTPD7, EOMES, EXOSC3, EXOSC6, F1S342, F2, F2RL1, FCER1A, FCER1G,
FCGR1A, FCGR3A, FCN1, FCN2, FCRLB, GAPT, GATA3, GBF1, GNAQ, GPR15LG, GPR183, GRP, GZMB, HAVCR2, HSPD1, IFI35, IFN-ALPHA-1, IFN-ALPHA-10, IFN-ALPHA-15, IFN-ALPHA-8, IFN-DELTA-2, IFN-DELTA-6, IFN-OMEGA-2, IFN-OMEGA-5, IFN-OMEGA-7,
IFNB1, IFNE, IFNG, IGHM, IGLL1, IL10, IL2, IL21, IL2RB, IL6, IL6R, IL9R, IRAK4, IRF4, ITGAL, JAG1, K7GLM8, KIF5B, KIT, KLRD1, KLRK1, KMT2A, KMT2E, KRT1, LBP,
LFNG, LOC100125542, LOC100155760, LOC100156936, LOC100519314, LOC100521998, LOC100523789, LOC100736569, LOC100737904, LOC106507518, LOC106508817, LOC110260307, LY9, LYST, MASP1, MASP2, MBL1, MBL2, MDK, MEN1, MFNG, MSH2, MTOR, MYO1G, NFKBIZ,
NMI, P01846, P49879, PCYOX1L, PCYT1A, PHF14, PIK3CB, PIK3R1, PLA2G1B, PLCG2, PLEKHM2, PLXNA1, POU2AF1, PRF1, PSEN1, PTK2B, PVR, RAB44, RNF8, SANBR, SBNO2, SCN11A, SEMA4A, SERPINB9, SLAMF1,
SLAMF6, SLC11A1, SLC18A2, SPN, ST3GAL1, STAT3, STX11, STXBP2, STXBP3, SYK, TBX21, TCIM, TMEM98, TNF, TNFSF18, TREM2, ULBP1, VAMP7, VAMP8, VAV1, ZP3
